microRNA set: NONMMUG025922
Species: Mus musculus
Database: miEAA, NPInter mature

microRNAs (18):
mmu-miR-106a-5p mmu-miR-149-5p mmu-miR-93-5p mmu-miR-497a-5p mmu-miR-20a-5p mmu-miR-1962 mmu-miR-6383 mmu-miR-211-5p mmu-miR-20b-5p mmu-miR-196a-5p mmu-miR-106b-5p mmu-miR-3064-5p mmu-miR-17-5p mmu-miR-204-5p mmu-miR-485-5p mmu-miR-1224-5p mmu-miR-339-5p mmu-miR-3085-3p
